Disease: cancer
Species: Xenopus laevis
Database: Alliance of Genome Resources disease annotations
Description: A disease of cellular proliferation that is malignant and primary, characterized by uncontrolled cellular proliferation, local cell invasion and metastasis.
Identifier: DOID:162
Synonyms: cancers; malignant neoplasm; malignant tumor; primary cancer
Parent terms: is a disease of cellular proliferation
Child terms with annotated genes: organ system cancer (2672); cell type cancer (1953)
Further genes annotated only to more specific terms: 2688
Evidence codes: IEA electronic annotation

Associated genes (25):
- scrib.L (scribbled planar cell polarity protein L homeolog): implicated via orthology, IEA based on SCRIB (Hsa)
- tpm4.L (tropomyosin 4 L homeolog): implicated via orthology, IEA based on TPM4 (Hsa)
- cdh3.L (cadherin 3 L homeolog): implicated via orthology, IEA based on CDH3 (Hsa)
- alk.S (ALK receptor tyrosine kinase S homeolog): implicated via orthology, IEA based on ALK (Hsa)
- tbx2.L (T-box 2 L homeolog): implicated via orthology, IEA based on TBX2 (Hsa)
- tp53.L (tumor protein p53 L homeolog): implicated via orthology, IEA based on TP53 (Hsa)
- alkal1.L (fALK and LTK ligand 1 L homeolog): implicated via orthology, IEA based on ALKAL1 (Hsa)
- ube3a.L (ubiquitin protein ligase E3A (human papilloma virus E6-associated protein, Angelman syndrome) L homeolog): implicated via orthology, IEA based on UBE3A (Hsa)
- raf1.L (Raf-1 proto-oncogene, serine/threonine kinase L homeolog): implicated via orthology, IEA based on RAF1 (Hsa)
- lrrk2.L (leucine-rich repeat kinase 2 L homeolog): implicated via orthology, IEA based on LRRK2 (Hsa)
- krasl.S (KRAS proto-oncogene, GTPase like S homeolog): implicated via orthology, IEA based on KRAS (Hsa)
- alkal2.L (ALK and LTK ligand 2 L homeolog): implicated via orthology, IEA based on ALKAL2 (Hsa)
- cdh3.S (cadherin 3 S homeolog): implicated via orthology, IEA based on CDH3 (Hsa)
- gstt1.L (glutathione S-transferase theta 1 L homeolog): implicated via orthology, IEA based on GSTT1 (Hsa)
- tpm4.S (tropomyosin 4 S homeolog): implicated via orthology, IEA based on TPM4 (Hsa)
- tbx2.S (T-box 2 S homeolog): implicated via orthology, IEA based on TBX2 (Hsa)
- alk.L (ALK receptor tyrosine kinase L homeolog): implicated via orthology, IEA based on ALK (Hsa)
- ube3a.S (ubiquitin protein ligase E3A (human papilloma virus E6-associated protein, Angelman syndrome) S homeolog): implicated via orthology, IEA based on UBE3A (Hsa)
- krasl.L (KRAS proto-oncogene, GTPase like L homeolog): implicated via orthology, IEA based on KRAS (Hsa)
- hras.L (HRas proto-oncogene, GTPase L homeolog): implicated via orthology, IEA based on HRAS (Hsa)
- tp53.S (tumor protein p53 S homeolog): implicated via orthology, IEA based on TP53 (Hsa)
- raf1.S (Raf-1 proto-oncogene, serine/threonine kinase S homeolog): implicated via orthology, IEA based on RAF1 (Hsa)
- scrib.S (scribbled planar cell polarity protein S homeolog): implicated via orthology, IEA based on SCRIB (Hsa)
- alkal1.S (ALK and LTK ligand 1 S homeolog): implicated via orthology, IEA based on ALKAL1 (Hsa)
- alkal2.S (ALK and LTK ligand 2 S homeolog): implicated via orthology, IEA based on ALKAL2 (Hsa)
